Organism: Homo sapiens
Source: Probes & Drugs

Targets (4):
- CYP2C9 (cytochrome P450 family 2 subfamily C member 9): biochemical pActivity 5.52
- ICAM1 (intercellular adhesion molecule 1): inhibitor; cellular pActivity 8.53
- ITGAL (integrin subunit alpha L): cellular pActivity 7.59
- ITGB2 (integrin subunit beta 2): cellular pActivity 7.59

Compound: LIFITEGRAST
